otic vesicle morphogenesis (GO:0071600)
Danio rerio, FishEnrichr library GO Biological Process GeneRIF Predicted zscore

Set type: genes predicted for the term from their co-expression with genes already linked to it

Genes (98):
- actl6a (actin like 6A)
- ajuba (ajuba LIM protein)
- akap12b (A-kinase anchoring protein 12b)
- alcamb (activated leukocyte cell adhesion molecule b)
- amotl2a (angiomotin like 2a)
- apela (apelin receptor early endogenous ligand)
- arf1 (ARF GTPase 1)
- asb11 (ankyrin repeat and SOCS box containing 11)
- bmp2b (bone morphogenetic protein 2b)
- boc (BOC cell adhesion associated, oncogene regulated)
- carm1 (coactivator associated arginine methyltransferase 1)
- ccnd1 (cyclin D1)
- cdh2 (cadherin 2, type 1, N-cadherin (neuronal))
- cdkn1ca (cyclin dependent kinase inhibitor 1Ca)
- cdon (cell adhesion associated, oncogene regulated)
- cers2b (ceramide synthase 2b)
- crabp2b (cellular retinoic acid binding protein 2, b)
- ctcf (CCCTC-binding factor (zinc finger protein))
- cyp26a1 (cytochrome P450 family 26 subfamily A member 1)
- ddx39ab (DExD-box helicase 39Ab)
- dkc1 (dyskerin pseudouridine synthase 1)
- dld (deltaD)
- dlx3b (distal-less homeobox 3b)
- dvl2 (dishevelled segment polarity protein 2)
- e2f7 (E2F transcription factor 7)
- efnb2b (ephrin B2b)
- elavl1a (ELAV like RNA binding protein 1a)
- ephb4b (eph receptor B4b)
- esco2 (establishment of sister chromatid cohesion N-acetyltransferase 2)
- etv4 (ETS variant transcription factor 4)
- etv5b (ETS variant transcription factor 5b)
- ewsr1a (EWS RNA binding protein 1a)
- ezh2 (enhancer of zeste 2 polycomb repressive complex 2 subunit)
- fbl (fibrillarin rRNA 2'-O-methyltransferase)
- fgf10a (fibroblast growth factor 10a)
- fgf3 (fibroblast growth factor 3)
- fgfr1a (fibroblast growth factor receptor 1a)
- foxh1 (forkhead box H1)
- foxi1 (forkhead box i1)
- fzd2 (frizzled class receptor 2)
- fzd7a (frizzled class receptor 7a)
- gar1 (GAR1 ribonucleoprotein)
- gpc4 (glypican 4)
- gspt1l (G1 to S phase transition 1, like)
- hdac1 (histone deacetylase 1)
- hes1 (hes family bHLH transcription factor 1)
- hes3 (hes family bHLH transcription factor 3)
- hmcn2 (hemicentin 2)
- hspb1 (heat shock protein family B (small) member 1)
- id1 (inhibitor of DNA binding 1, HLH protein)
- igf2bp1 (insulin like growth factor 2 mRNA binding protein 1)
- irx7 (iroquois homeobox 7)
- ism1 (isthmin 1)
- itga5 (integrin subunit alpha 5)
- itga8 (integrin subunit alpha 8)
- kri1 (KRI1 homolog)
- krt8 (keratin 8)
- lamb1a (laminin subunit beta 1a)
- lft1 (lefty1)
- mych (myelocytomatosis oncogene homolog)
- nipblb (NIPBL cohesin loading factor b)
- nog1 (noggin 1)
- nucleolin (nucleolin multifunctional protein)
- pcdh18b (protocadherin 18b)
- pcna (proliferating cell nuclear antigen)
- pes1 (pescadillo ribosomal biogenesis factor 1)
- pip5k1aa (phosphatidylinositol-4-phosphate 5-kinase, type I, alpha, a)
- pou5f3 (POU domain, class 5, transcription factor 3)
- rac1a (Rac family small GTPase 1a)
- ror2 (receptor tyrosine kinase-like orphan receptor 2)
- ryk (receptor like tyrosine kinase)
- sae1 (SUMO1 activating enzyme subunit 1)
- sall4 (spalt-like transcription factor 4)
- sfrp1a (secreted frizzled-related protein 1a)
- slc16a1b (solute carrier family 16 member 1b)
- slc43a1a (solute carrier family 43 member 1a)
- smarca4a (SWI/SNF related BAF chromatin remodeling complex subunit ATPase 4a)
- smo (smoothened, frizzled class receptor)
- snai1a (snail family zinc finger 1a)
- snu13b (SNU13 homolog, small nuclear ribonucleoprotein b (U4/U6.U5))
- sox11a (SRY-box transcription factor 11a)
- sox11b (SRY-box transcription factor 11b)
- sox19a (SRY-box transcription factor 19a)
- sp5l (Sp5 transcription factor-like)
- ssrp1a (structure specific recognition protein 1a)
- stm (starmaker)
- tbx16 (T-box transcription factor 16)
- tdgf1 (teratocarcinoma-derived growth factor 1)
- tfap2c (transcription factor AP-2 gamma (activating enhancer binding protein 2 gamma))
- tp53 (tumor protein p53)
- vangl2 (VANGL planar cell polarity protein 2)
- vox (ventral homeobox)
- vrtn (vertebrae development associated)
- wee1 (WEE1 G2 checkpoint kinase)
- wls (Wnt ligand secretion mediator)
- wnt5b (wingless-type MMTV integration site family, member 5b)
- yap1 (Yes1 associated transcriptional regulator)
- ybx1 (Y box binding protein 1)
